# systemic scleroderma

Organism: Danio rerio
Source: Alliance of Genome Resources disease annotations
Evidence codes: IEA electronic annotation

A scleroderma that is characterized by fibrosis (or hardening) of the skin and major organs, as well as vascular alterations, and autoantibodies.

Associated genes (111):
- ace (angiotensin I converting enzyme (peptidyl-dipeptidase A) 1): marker via orthology, IEA based on ACE (Hsa)
- adamts13 (ADAM metallopeptidase with thrombospondin type 1 motif, 13): marker via orthology, IEA based on ADAMTS13 (Hsa)
- agt (angiotensinogen): marker via orthology, IEA based on AGT (Hsa)
- anxa5a (annexin A5a): implicated via orthology, IEA based on ANXA5 (Hsa)
- anxa5b (annexin A5b): implicated via orthology, IEA based on ANXA5 (Hsa)
- arpc2 (actin related protein 2/3 complex, subunit 2): marker via orthology, IEA based on ARPC2 (Hsa)
- bdnf (brain derived neurotrophic factor): marker via orthology, IEA based on BDNF (Hsa)
- bfb (complement component bfb): marker via orthology, IEA based on CFB (Hsa)
- c3a.1 (complement C3a, tandem duplicate 1): marker via orthology, IEA based on C3 (Hsa)
- c3a.2 (complement C3a, tandem duplicate 2): marker via orthology, IEA based on C3 (Hsa)
- c3a.3 (complement C3a, tandem duplicate 3): marker via orthology, IEA based on C3 (Hsa)
- c3a.4 (complement C3a, tandem duplicate 4): marker via orthology, IEA based on C3 (Hsa)
- c3a.6 (complement C3a, tandem duplicate 6): marker via orthology, IEA based on C3 (Hsa)
- c3b.1 (complement C3b, tandem duplicate 1): marker via orthology, IEA based on C3 (Hsa)
- c3b.2 (complement C3b, tandem duplicate 2): marker via orthology, IEA based on C3 (Hsa)
- cav1 (caveolin 1): implicated via orthology, IEA based on CAV1 (Hsa) | marker via orthology, IEA based on CAV1 (Hsa)
- ccl20a.3 (C-C motif chemokine ligand 20a, duplicate 3): marker via orthology, IEA based on CCL20 (Hsa)
- ccl20a.4 (C-C motif chemokine ligand 20a, duplicate 4): marker via orthology, IEA based on CCL20 (Hsa)
- ccl20b (C-C motif chemokine ligand 20b): marker via orthology, IEA based on CCL20 (Hsa)
- ccl20l (C-C motif chemokine ligand 20-like): marker via orthology, IEA based on CCL20 (Hsa)
- ccl35.1 (chemokine (C-C motif) ligand 35, duplicate 1): marker via orthology, IEA based on CCL3 (Hsa), CCL4 (Hsa)
- ccl35.2 (chemokine (C-C motif) ligand 35, duplicate 2): marker via orthology, IEA based on CCL3 (Hsa), CCL4 (Hsa)
- ccl38.1 (chemokine (C-C motif) ligand 38, duplicate 1): marker via orthology, IEA based on CCL2 (Hsa)
- ccl38.6 (chemokine (C-C motif) ligand 38, duplicate 6): marker via orthology, IEA based on CCL2 (Hsa)
- ccr2 (C-C motif chemokine receptor 2): marker via orthology, IEA based on CX3CR1 (Hsa)
- ccr6a (C-C motif chemokine receptor 6a): marker via orthology, IEA based on CCR6 (Hsa)
- ccr6b (C-C motif chemokine receptor 6b): marker via orthology, IEA based on CCR6 (Hsa)
- cd86 (CD86 molecule): implicated via orthology, IEA based on CD86 (Hsa)
- cfb (complement factor B): marker via orthology, IEA based on CFB (Hsa)
- cfbl (complement factor b, like): marker via orthology, IEA based on CFB (Hsa)
- clu (clusterin): marker via orthology, IEA based on CLU (Hsa)
- col1a1a (collagen, type I, alpha 1a): marker via orthology, IEA based on COL1A1 (Hsa)
- col1a1b (collagen, type I, alpha 1b): marker via orthology, IEA based on COL1A1 (Hsa)
- cp (ceruloplasmin): marker via orthology, IEA based on CP (Hsa)
- csf1a (colony stimulating factor 1a (macrophage)): marker via orthology, IEA based on Csf1 (Rno)
- csf1b (colony stimulating factor 1b (macrophage)): marker via orthology, IEA based on Csf1 (Rno)
- cxcr3.1 (C-X-C motif chemokine receptor 3, tandem duplicate 1): marker via orthology, IEA based on CXCR3 (Hsa)
- cxcr3.2 (C-X-C motif chemokine receptor 3, tandem duplicate 2): marker via orthology, IEA based on CXCR3 (Hsa)
- cxcr3.3 (chemokine (C-X-C motif) receptor 3, tandem duplicate 3): marker via orthology, IEA based on CXCR3 (Hsa)
- edn1 (endothelin 1): marker via orthology, IEA based on EDN1 (Hsa)
- elna (elastin a): implicated via orthology, IEA based on ELN (Hsa)
- elnb (elastin b): implicated via orthology, IEA based on ELN (Hsa)
- esr1 (estrogen receptor 1): implicated via orthology, IEA based on ESR1 (Hsa)
- esr2a (estrogen receptor 2a): implicated via orthology, IEA based on ESR2 (Hsa)
- esr2b (estrogen receptor 2b): implicated via orthology, IEA based on ESR2 (Hsa)
- f11r.1 (F11 receptor, tandem duplicate 1): marker via orthology, IEA based on F11R (Hsa)
- f11r.2 (F11 receptor, tandem duplicate 2): marker via orthology, IEA based on F11R (Hsa)
- f2 (coagulation factor II, thrombin): marker via orthology, IEA based on F2 (Hsa)
- fbn1 (fibrillin 1): implicated via orthology, IEA based on FBN1 (Hsa); IEA based on FBN1 (Hsa), Fbn1 (Mmu)
- fli1 (Fli-1 proto-oncogene, ETS transcription factor): implicated via orthology, IEA based on Fli1 (Mmu)
- fli1rs (Fli-1 proto-oncogene, ETS transcription factor-related sequence): implicated via orthology, IEA based on Fli1 (Mmu)
- flt4 (fms related receptor tyrosine kinase 4): marker via orthology, IEA based on FLT4 (Hsa)
- fosl2 (FOS like 2, AP-1 transcription factor subunit): implicated via orthology, IEA based on Fosl2 (Mmu)
- gpx3 (glutathione peroxidase 3): marker via orthology, IEA based on GPX3 (Hsa)
- gstm.1 (glutathione S-transferase mu, tandem duplicate 1): implicated via orthology, IEA based on GSTM1 (Hsa)
- gstm.2 (glutathione S-transferase mu tandem duplicate 2): implicated via orthology, IEA based on GSTM1 (Hsa)
- hgfa (hepatocyte growth factor a): marker via orthology, IEA based on HGF (Hsa)
- hgfb (hepatocyte growth factor b): marker via orthology, IEA based on HGF (Hsa)
- hmgb1a (high mobility group box 1a): marker via orthology, IEA based on HMGB1 (Hsa)
- hmgb1b (high mobility group box 1b): marker via orthology, IEA based on HMGB1 (Hsa)
- hnrnpl (heterogeneous nuclear ribonucleoprotein L): implicated via orthology, IEA based on HNRNPL (Hsa)
- hnrnpl2 (heterogeneous nuclear ribonucleoprotein L2): implicated via orthology, IEA based on HNRNPL (Hsa)
- icam3 (intercellular adhesion molecule 3): marker via orthology, IEA based on ICAM1 (Hsa)
- ifng1 (interferon gamma 1): implicated via orthology, IEA based on IFNG (Hsa)
- ifng1r (interferon gamma related): implicated via orthology, IEA based on IFNG (Hsa)
- igfbp3 (insulin like growth factor binding protein 3): marker via orthology, IEA based on IGFBP3 (Hsa)
- il13 (interleukin 13): marker via orthology, IEA based on IL13 (Hsa)
- il13ra1 (interleukin 13 receptor subunit alpha 1): implicated via orthology, IEA based on IL13RA1 (Hsa)
- il17a/f1 (interleukin 17a/f1): marker via orthology, IEA based on IL17A (Hsa)
- il17a/f3 (interleukin 17a/f3): marker via orthology, IEA based on IL17A (Hsa)
- il1b (interleukin 1, beta): implicated via orthology, IEA based on IL1B (Hsa)
- il23r (interleukin 23 receptor): implicated via orthology, IEA based on IL23R (Hsa)
- il4 (interleukin 4): marker via orthology, IEA based on IL4 (Hsa)
- il6 (interleukin 6 (interferon, beta 2)): marker via orthology, IEA based on IL6 (Hsa)
- jam3a (junctional adhesion molecule 3a): marker via orthology, IEA based on JAM3 (Hsa)
- jam3b (junctional adhesion molecule 3b): marker via orthology, IEA based on JAM3 (Hsa)
- kdr (kinase insert domain receptor (a type III receptor tyrosine kinase)): marker via orthology, IEA based on KDR (Hsa)
- lta (lymphotoxin alpha (TNF superfamily, member 1)): implicated via orthology, IEA based on LTA (Hsa)
- mhc2daa (major histocompatibility complex class II DAA gene): implicated via orthology, IEA based on HLA-DQA1 (Hsa)
- mhc2dga (major histocompatibility complex class II DGA gene): implicated via orthology, IEA based on HLA-DQA1 (Hsa)
- mmp30 (matrix metallopeptidase 30): marker via orthology, IEA based on MMP3 (Hsa) | implicated via orthology, IEA based on MMP3 (Hsa)
- mmp9 (matrix metallopeptidase 9): implicated via orthology, IEA based on MMP9 (Hsa)
- ngfa (nerve growth factor a (beta polypeptide)): marker via orthology, IEA based on NGF (Hsa)
- ngfb (nerve growth factor b (beta polypeptide)): marker via orthology, IEA based on NGF (Hsa)
- pecam1a (platelet and endothelial cell adhesion molecule 1a): marker via orthology, IEA based on PECAM1 (Hsa)
- pecam1b (platelet and endothelial cell adhesion molecule 1b): marker via orthology, IEA based on PECAM1 (Hsa)
- ptgs2a (prostaglandin-endoperoxide synthase 2a): marker via orthology, IEA based on PTGS2 (Hsa)
- ptgs2b (prostaglandin-endoperoxide synthase 2b): marker via orthology, IEA based on PTGS2 (Hsa)
- ptpn22 (protein tyrosine phosphatase non-receptor type 22): implicated via orthology, IEA based on PTPN22 (Hsa)
- rbp4 (retinol binding protein 4, plasma): marker via orthology, IEA based on RBP4 (Hsa)
- selenop (selenoprotein P): marker via orthology, IEA based on SELENOP (Hsa)
- serpine1 (serpin peptidase inhibitor, clade E (nexin, plasminogen activator inhibitor type 1), member 1): marker via orthology, IEA based on SERPINE1 (Hsa)
- serpinf2a (serpin peptidase inhibitor, clade F (alpha-2 antiplasmin, pigment epithelium derived factor), member 2a): marker via orthology, IEA based on SERPINF2 (Hsa)
- serpinf2b (serpin peptidase inhibitor, clade F (alpha-2 antiplasmin, pigment epithelium derived factor), member 2b): marker via orthology, IEA based on SERPINF2 (Hsa)
- si:busm1-194e12.8 (si:busm1-194e12.8): implicated via orthology, IEA based on HLA-DQA1 (Hsa)
- si:ch211-226m16.2 (si:ch211-226m16.2): marker via orthology, IEA based on CHI3L1 (Hsa)
- si:dkey-78a14.4 (si:dkey-78a14.4): implicated via orthology, IEA based on NAT2 (Hsa)
- si:dkey-78a14.5 (si:dkey-78a14.5): implicated via orthology, IEA based on NAT2 (Hsa)
- si:rp71-1f1.5 (si:rp71-1f1.5): implicated via orthology, IEA based on NAT2 (Hsa)
- slc11a2 (solute carrier family 11 member 2): implicated via orthology, IEA based on SLC11A1 (Hsa)
- stat4 (signal transducer and activator of transcription 4): implicated via orthology, IEA based on STAT4 (Hsa)
- tgfbr1a (transforming growth factor, beta receptor 1 a): implicated via orthology, IEA based on Tgfbr1 (Mmu)
- tgfbr1b (transforming growth factor, beta receptor 1 b): implicated via orthology, IEA based on Tgfbr1 (Mmu)
- tnfa (tumor necrosis factor a (TNF superfamily, member 2)): implicated via orthology, IEA based on LTA (Hsa)
- tnfb (tumor necrosis factor b (TNF superfamily, member 2)): implicated via orthology, IEA based on LTA (Hsa)
- vegfaa (vascular endothelial growth factor Aa): marker via orthology, IEA based on VEGFA (Hsa)
- vegfab (vascular endothelial growth factor Ab): marker via orthology, IEA based on VEGFA (Hsa)
- vwf (von Willebrand factor): marker via orthology, IEA based on VWF (Hsa)
- zgc:101040 (zgc:101040): implicated via orthology, IEA based on NAT2 (Hsa)
- zgc:103601 (zgc:103601): implicated via orthology, IEA based on NAT2 (Hsa)
- zgc:123107 (zgc:123107): implicated via orthology, IEA based on HLA-DQA1 (Hsa)

Further genes annotated to more specific terms (19):
- tap2a (transporter associated with antigen processing, subunit type a)
- tap2c (transporter associated with antigen processing, subunit type c)
- ctssl (cathepsin S, like)
- tap1 (transporter 1, ATP-binding cassette, sub-family B (MDR/TAP))
- ctss2.2 (cathepsin S, ortholog 2, tandem duplicate 2)
- adipoqa (adiponectin, C1Q and collagen domain containing, a)
- jak2b (Janus kinase 2b)
- il10 (interleukin 10)
- ctss1 (cathepsin S, ortholog 1)
- jak2a (Janus kinase 2a)
- irak1 (interleukin 1 receptor associated kinase 1)
- tlr2 (toll-like receptor 2)
- adipoqb (adiponectin, C1Q and collagen domain containing, b)
- ctss2.1 (cathepsin S, ortholog2, tandem duplicate 1)
- top2a (DNA topoisomerase II alpha)
- pgfa (placental growth factor a)
- tap2t (transporter associated with antigen processing, subunit type t, teleost specific)
- wrn (WRN RecQ like helicase)
- pgfb (placental growth factor b)

Identifier: DOID:418
Synonyms: progressive scleroderma; progressive systemic sclerosis; scleroderma syndrome; systemic sclerosis
Parent terms: is a scleroderma
Child terms with annotated genes: limited scleroderma (12); diffuse scleroderma (27)
